# lectin complement pathway

Organism: Rattus norvegicus
Source: Rat Genome Database Pathway Ontology annotations
Evidence codes: IDA direct assay

The lectin pathway is one of the three biochemical pathways of the complement system. It is activated by microbial polysaccharides binding to circulating lectins.

Genes annotated directly (1):
- Mbl2 (mannose binding lectin 2): IDA PMID:9920905

Identifier: PW:0000504
Parent terms: is a complement system pathway
